Vitreous hemorrhage
Homo sapiens, Human Phenotype Ontology gene annotations

Bleeding within the vitreous compartment of the eye.

Identifier: HP:0007902
Synonyms: Vitreous haemorrhage
Parent terms: is a Abnormal vitreous humor morphology; is a Hemorrhage of the eye

Genes with this phenotype in their diseases (14):
- BEST1 (bestrophin 1): autosomal dominant vitreoretinochoroidopathy (OMIM:193220)
- CAPN5 (calpain 5): CAPN5-related vitreoretinopathy (OMIM:193235)
- CTNNB1 (catenin beta 1): Familial exudative vitreoretinopathy (ORPHA:891, occasional)
- ESAM (endothelial cell adhesion molecule): neurodevelopmental disorder with intracranial hemorrhage, seizures, and spasticity (OMIM:620371, 1/1)
- FZD4 (frizzled class receptor 4): exudative vitreoretinopathy 1 (OMIM:133780); Familial exudative vitreoretinopathy (ORPHA:891, occasional); Retinopathy of prematurity (ORPHA:90050, occasional)
- HYAL2 (hyaluronidase 2): Muggenthaler-Chowdhury-Chioza syndrome (OMIM:621063, 1/1)
- LRP5 (LDL receptor related protein 5): exudative vitreoretinopathy 1 (OMIM:133780); Familial exudative vitreoretinopathy (ORPHA:891, occasional); Retinopathy of prematurity (ORPHA:90050, occasional); 1 more
- NDP (norrin cystine knot growth factor NDP): Familial exudative vitreoretinopathy (ORPHA:891, occasional); Retinopathy of prematurity (ORPHA:90050, occasional)
- PROC (protein C, inactivator of coagulation factors Va and VIIIa): thrombophilia due to protein C deficiency, autosomal recessive (OMIM:612304)
- RB1 (RB transcriptional corepressor 1): hereditary retinoblastoma (OMIM:180200)
- RS1 (retinoschisin 1): X-linked retinoschisis (ORPHA:792, frequent); X-linked retinoschisis (OMIM:312700, 26/86)
- SMC5 (structural maintenance of chromosomes 5): Atelis syndrome 2 (OMIM:620185, 1/4)
- TSPAN12 (tetraspanin 12): Familial exudative vitreoretinopathy (ORPHA:891, occasional)
- ZNF408 (zinc finger protein 408): Familial exudative vitreoretinopathy (ORPHA:891, occasional)
